positive regulation of cholesterol esterification
Homo sapiens, Harmonizome dataset GO Biological Process Annotations 2015

Any process that increases the frequency, rate or extent of cholesterol esterification. Cholesterol esterification is the lipid modification process in which a sterol ester is formed by the combination of a carboxylic acid (often a fatty acid) and cholesterol. In the blood this process is associated with the conversion of free cholesterol into cholesteryl ester, which is then sequestered into the core of a lipoprotein particle. (Gene Ontology, GO_0010873)

Link: http://amigo.geneontology.org/amigo/term/GO:0010873
Set type: biological process

Genes (7):
AGT, AGTR1, APOA1, APOA2, APOA5, APOC1, APOE
